Compound: EUFLAVINE
Species: Homo sapiens
Database: DGIdb

Targets (16):
- APEX1 (apurinic/apyrimidinic endodeoxyribonuclease 1): DTC
- BLM (BLM RecQ like helicase): DTC
- BRCA1 (BRCA1 DNA repair associated): DTC
- FEN1 (flap structure-specific endonuclease 1): DTC
- HTT (huntingtin): DTC
- IDH1 (isocitrate dehydrogenase (NADP(+)) 1): DTC
- NFE2L2 (NFE2 like bZIP transcription factor 2): DTC
- PLK1 (polo like kinase 1): DTC
- POLH (DNA polymerase eta): DTC
- POLI (DNA polymerase iota): DTC
- POLK (DNA polymerase kappa): DTC
- RACGAP1 (Rac GTPase activating protein 1): DTC
- RAPGEF3 (Rap guanine nucleotide exchange factor 3): DTC
- RAPGEF4 (Rap guanine nucleotide exchange factor 4): DTC
- VDR (vitamin D receptor): DTC
- WRN (WRN RecQ like helicase): DTC
